SAM domain binding
Drosophila melanogaster, Gene Ontology annotations

Binding to a SAM (Sterile Alpha Motif) domain, which is a 70-amino acid protein sequence that participates in protein-protein, protein-lipid, and protein-RNA interactions and is conserved from lower to higher eukaryotes.

Identifier: GO:0032093
Synonyms: Sterile Alpha Motif domain binding
Parent terms: is a protein domain specific binding
Aspect: molecular function
Evidence codes: IPI physical interaction

Genes annotated directly (2):
- Fbl6 (F-box and leucine-rich repeat protein 6): enables, IPI with aop PMID:18426905
- Lar (Leukocyte-antigen-related-like): enables, IPI with Liprin-gamma PMID:21084592; IPI with ckn PMID:21430143
